TAF1L (Homo sapiens): relations recorded in curated interaction databases

TAF1L interacts with AURKAIP1 (IntAct/BioGRID) [PMID 29568061]; ESR1 (IntAct/BioGRID) [PMID 31527615]; FLT3 (IntAct/BioGRID) [PMID 35384245]; H4C1 (BioGRID) [PMID 30804502]; H4C11 (BioGRID) [PMID 30804502]; H4C12 (BioGRID) [PMID 30804502]; H4C13 (BioGRID) [PMID 30804502]; H4C14 (BioGRID) [PMID 30804502]; H4C15 (BioGRID) [PMID 30804502]; H4C16 (BioGRID) [PMID 30804502]; H4C2 (BioGRID) [PMID 30804502]; H4C3 (BioGRID) [PMID 30804502]; H4C4 (BioGRID) [PMID 30804502]; H4C5 (BioGRID) [PMID 30804502]; H4C6 (BioGRID) [PMID 30804502]; H4C8 (BioGRID) [PMID 30804502]; H4C9 (BioGRID) [PMID 30804502]; HERC2 (BioGRID) [PMID 29511261]; LHX3 (IntAct/BioGRID) [PMID 35140242]; LHX4 (IntAct/BioGRID) [PMID 35140242]; MRPL20 (BioGRID) [PMID 36736316]; NXF1 (BioGRID) [PMID 22658674]; PRNP (BioGRID) [PMID 36543142]; PSTPIP1 (IntAct) [PMID 17353931]; TAF4 (BioGRID) [PMID 22939629].
TAF1L interacts with TAF5 (BioGRID) [PMID 22939629]; TAF6 (BioGRID) [PMID 22939629]; TAF9 (BioGRID) [PMID 22939629]; TAF9B (BioGRID) [PMID 22939629]; TBP (IntAct/BioGRID/HPRD) [PMID 12217962, 35271311]; TBPL1 (BioGRID) [PMID 17643375]; TRIM67 (BioGRID) [PMID 36215168]; XRCC6 (BioGRID) [PMID 30585729].